Organism: Mus musculus
Source: ChIP-Atlas target genes
Method: ChIP-seq peaks within 1 kb of the transcription start site, averaged over public experiments; at most 1,000 genes are listed

Genes ranked by mean peak score (1000):
Pip5k1c, Sfi1, Ccdc85c, Chac1, Erdr1x, Wipf2, Ankrd13a, Raly, Ube2b, Flcn, Cd164, Akt2, Slbp, Fbxl14, Ptov1, Rfx1, Fbxo33, Zfp219, Zfp978, Bcl6, Atp6v0c, Msh4, Cmc2, Cenpn, Itprip,
Iqch, Aagab, Tacc1, Psip1, Abhd16a, Asah1, Gipc1, Prdm10, Ptdss1, Mterf3, Rhbdd3, Ewsr1, Herpud1, Atrnl1, Scrt1, Map7d1, Atp6v0d1, Myl12b, Dot1l, Asmt, Oga, Bax, Cnot6, Hsp90aa1, Tspan4,
Polr2l, Smc3, Prdx2, Rad23a, Lamp1, Fus, Ptcd2, Mrps27, Calm3, Sspn, Gpr108, Mapk6, Myl12a, Nol8, Cenpp, Ss18, Inava, Cotl1, Oxr1, Atg101, Mtmr14, Akirin1, Ddit3, Wasf1, Cdc40,
Marchf8, Mia2, Noct, Slc35e2, Rps20, Ppm1l, Nfyc, Sash1, Spire2, Ss18l1, Psma7, Polg2, Por, Rita1, Ddx54, Cdt1, Frat2, Clcn4, Amdhd2, Dux, Fam20b, Hps5, Gtf2h1, Zfp869, Fam53c,
Nphp4, Kcnab2, Taf15, Septin11, Lrpprc, Utp4, Pip4k2b, Derpc, Chtf8, Cnnm4, Ndufb1, Cpsf2, Uchl3, Madd, Ssrp1, Rnasek, Mthfd2, Vac14, Zfand3, Tlk2, Cdkn1b, Dhps, Phrf1, Cecr2, Ap1g1,
Smarca5, Srsf7, Snx5, Mgme1, Lmln, Cirbp, Samd1, Pet117, Kat14, Kat6a, Cyth2, Dynlt2a2, Dynlt2a3, Aff1, Per2, Tcte3, Ermardl1, Ndst2, Pcif1, Kmt2a, Gnb2, Vezf1, Crebrf, Eif4a1, Znrf1,
Atg12, Ap3s1, Tpt1, Eif4b, Slc7a5, Tom1, Nfat5, Naa25, Jund, Rrs1, Nacc1, Diaph1, Dedd2, Spg7, Rad23b, Uqcrh, Lrrc41, Rps19, Prkci, Trp53inp1, Pcx, Eif4ebp1, Cltc, Dnajb1, Chfr,
Tfrc, Mettl1, Eef1akmt3, Zfp839, Immt, Eed, Hmgxb4, H3f3b, Rpn2, Mroh8, Ssu72, Sft2d3, Prmt3, Kctd2, Atp5pd, Ctnnb1, Ermardl2, Cry1, Sde2, Galnt10, Pafah1b3, Mthfr, Clcn6, Banp, Nasp,
Zfp982, Gatad2b, Exosc6, Zfp341, Slc61a1, Sirt1, Srxn1, Polg, Rmnd5a, Pik3r3, Psmd3, Ephb2, Trmt1, Hexim2, Sugp1, Mau2, Potefam3a, Mcoln1, Spg11, Gatad2a, Sod2, Trp53inp2, Rnf220, Oaz1, Spata31e2,
Zfp1, Zfp292, Snrpa, BC024978, Tomm20, Rpl22, Fbxw9, Dlst, Gmeb2, Dut, Dnmt1, Mob4, Zmym6, Prdx1, Pknox1, Paxip1, Cdkn2c, Thap1, Tmem267, Dhx9, Pole4, Srrd, Hps4, Tada3, Arpc4,
Hspe1, Hspd1, Natd1, Aspscr1, Nup62, Il4i1b, Atf5, Nup93, Nr6a1, Nadk, Mars1, Dpp9, Kansl3, Potefam3b, Map2k2, Arrdc2, Cdk12, Caprin2, Rbm39, Lrp6, Heatr3, Ctnna1, Nfatc3, Txndc12, Btf3l4,
Get4, Casc3, Cmpk1, Serinc3, Eef1a1, Atp13a1, Wwp2, Adpgk, Rpsa, Dedd, Gcn1, Asns, Anapc5, Mri1, Rnf166, Pdik1l, Ctu2, Cops3, Gabarapl2, Mcph1, Hmox1, Eif4e2, Zfp868, Dap3, Asxl1,
Ubc, Mdm2, Tcp11, Ermard, Eif1, Khsrp, Tmem120b, Arl2, Prkab2, Mcl1, Celsr3, Ccng2, Usp49, Cfap20, Pdpr, Unk, Dnaja2, Ipo7, Gsr, Zbtb17, Prpf40a, Arl6ip6, Nr1d2, Prrc2a, Bcl7b,
Zfp513, Sugp2, Armc6, Ube2q1, Klf11, Trim37, Rbks, Psmd7, Babam2, Rab7, Slc25a4, Atxn2l, Rnf14, Bzw1, Pibf1, Dis3, Pskh1, Ilf3, Ppp1r15b, Tigd5, Eef1d, Utp18, Mbtd1, Frat1, Eci1,
Ap5z1, Aak1, Tbc1d20, Kpna2, Adnp2, Sntb2, Tnpo2, Kdm4b, Cenpe, Urb2, Taf5l, Nptn, Zfhx3, Cln8, Zzz3, Odc1, Zfp384, Wdr4, Glg1, G3bp1, Slc2a1, H3c6, Eif5, Srsf6, Nipsnap2,
Fut8, E2f1, Mbtps1, N4bp1, Ercc6l2, Syn1, Erlin2, Eif4g1, Chmp3, Upf1, Tbk1, Gadd45gip1, Fchsd2, Uspl1, Ddx39b, Pgk1, Tob1, Pfdn4, Dnajb12, Trib3, Atf4, Ddx59, Srsf2, Pgm2l1, Tcp11l2,
Kif17, Pierce2, Ccpg1, Mtch1, Tsr3, Smarcc1, Gnptg, Aars1, BC005537, Hsdl1, Dnaaf1, Nucleolin, Wee1, Tango6, Secisbp2, Calr, Cars1, Hnrnpab, Setd6, Secisbp2l, Pcbp2, Brd4, Vps26a, Fam117a, Ctcf,
Vps33a, Rsrp1, Elmod2, Rpia, Ep400, Knop1, Iqck, Epn1, Vps37a, Cnot7, Pak2, Zfp672, Gle1, Picalm, Srsf4, Rpl13, Nutf2, Fasn, Arfgef2, Sp1, Cpeb4, Hspa9, Ppia, Rpl19, Synrg,
Pgpep1, Dars1, Map3k12, Cyld, Eps15l1, Cep63, Anapc13, Vamp2, H3f3a, Raver1, Zmym4, Gsk3a, Snu13, Tmem183a, Sart1, Wdhd1, Socs4, Hjurp, A730008H23Rik, Qrich1, Sod1, Cyrib, Ing1, Phf10, Ddx5,
Celf1, Luc7l2, Jpt2, Cacng2, Snx8, Arl14ep, Pdf, Golga7b, Tatdn2, Pgap2, Nup98, H4c18, Colgalt1, Hdac2, C1qbp, Susd6, Mfsd11, H3c13, H2bc18, Dazap2, Washc5, Nsmce2, Rab28, Slc25a15, Sirt7,
Eef2, Scap, B230219D22Rik, Rpl21, Arhgdia, Syvn1, Seh1l, Plau, Csrnp2, Cep126, Hnrnpa3, Sumo3, Ppp2r5b, Nub1, Aktip, Zfp740, Zfp653, Csad, Insig1, Matr3, C2cd5, Rbpms, Dnaja1, Polr1g, Sec31a,
Dhrs13, Sumf1, Srm, Fnta, Klf7, Ing5, Rpl27a, Kmt2b, Dhx16, Rps10, Haus1, Atp5f1a, Tada2a, Pomt2, Meaf6, Gstz1, Dynll1, Dync1li2, Dcaf15, Pdap1, Bud31, Elk4, Cse1l, Cluh, Morc3,
Trnau1ap, Rab5b, Bptf, Homer3, Rab11fip1, Timm13, Tomt, Lamtor1, Cdv3, Zfp821, Ywhah, Rimklb, Fubp3, Yars1, S100pbp, Rab1b, H3c15, H3c14, Vars1, D17H6S56E-5, Trip12, St3gal2, Fbxo36, Nfe2l1, Gfod2,
Ythdf1, Tef, Pcm1, Pkd1, Pip4k2c, Il17rd, Bri3, Zfp24, Pxk, Cnpy3, Nbeal1, Potefam3e, Tmem42, Rps6, Prkag2, Tmem260, Trmo, Taf1d, Atmin, Bkgd, Zfp512b, Puf60, Ap1m1, Rrp1, Aff4,
Thbs3, Mtx1, Cherp, Golga5, Fxr2, Cad, Terf2, Scoc, Pdk1, Klhl24, Dnttip1, Zfp866, Rcc1l, Nup133, Arnt, 4921524J17Rik, Kras, Mrps18c, Map2k7, Map1lc3b, Helq, Eif3b, Aldh4a1, Gtf2e2, Zc3h18,
Srsf10, Ergic2, Ybx1, Slc35b2, Hnrnpf, Dyrk3, Armc5, Zranb2, Trir, Cep43, Usp22, Marcksl1, Hmgn2, Rnf38, Brd7, Tubb4b, Rplp0, Pkn1, Tecpr2, Cinp, Cisd2, Avl9, H2ax, Fosb, Trappc2l,
Tcf12, Klf1, Galns, Dhx33, Dctd, Coro1c, Cdc73, Mettl25b, Isg20l2, Gar1, Xpot, Rmnd1, Dcph1, Gtf2a1, Vti1b, Clptm1l, Rab4a, Pold3, Pgam5, Wdr47, Ube2d3, Tmem150a, Relb, Cdca7l, Racgap1,
Nap1l1, Tgif2, Rex1bd, Utp20, Wsb2, Qsox2, Dgat1, Zfyve1, Gtpbp6, Atxn7l2, Gabpb2, Eea1, Selenow, Nrbp1, Tsc1, Syt14, Nucks1, Gm27021, Emc8, Egln2, Ddx39a, Cox4i1, Slc18a1, Rragc, Cdiptos,
Cdipt, Atp6v1b2, Fbxo31, Rmnd5b, Kat7, Cfl2, Adipor1, Ptms, Tfdp1, Rpl11, Hsp90ab1, Ubr3, Tbc1d15, Mea1, Klhdc3, Dnajc13, Mcm6, Rpl18a, Pcbp1, Atad3a, Srrt, Nup35, Zbtb37, Cox20, Ccsap,
Slirp, Nrp, Ccdc9, Alkbh1, Rps13, Polr2m, Naa16, Mrps35, Zfp655, Psmg2, Ndrg3, Knl1, Cep76, Tmem192, Sin3b, Wiz, Wbp11, Scrib, BC049715, Atp2b2, Rps15a, Maml1, Edem1, Calm1, Eno1,
Uros, Bccip, Enkd1, Canx, 4933405L10Rik, Ddx42, Ccdc47, L3hypdh, Jkamp, Coprs, Usp37, Nr1h2, Cnot9, Ssbp2, Denr, Tcf15, Pafah1b1, Ckap2, Smndc1, Ube2z, Tex10, Rif1, Crk, Chuk, Adnp,
Btaf1, Wdr43, Timm50, Eif5a, Lyset, Srd5a3, Moap1, Mn1, Leprotl1, Wasl, Cdh1, Psen1, Ube2h, Frs2, Fitm2, Ccar2, Rnf24, Ogdhl, Lactb, Srcap, Phf20, Phc1, Unc13a, Piezo1, Prkar1b,
Dnaaf5, BC107364, Kbtbd2, Phkb, Itfg1, Crip2, Tut7, Synj1, Dohh, Mlst8, Itgb1, Camsap3, Atp5mc2, Usp21, Tbc1d13, Ptges3, Stox1, Prepl, Mettl25, Ccdc59, Camkmt, Zfp668, Txn1, Rbbp6, Snrpe,
Hmox2, Vdac2, Pias4, Dyrk1b, Slc12a6, Bbs2, Adprs, Ranbp2, Lig3, Eprs1, Cdc42, Bloc1s1, Them6, Slc16a1, Skp1, Mllt1, Tcta, Serbp1, Rpl5, Rnf44, Rhoa, 1700030J22Rik, Wdr5, Slf2, Rundc3a,
Osbpl8, Ddi2, Dclre1b, Ap4b1, Ankrd10, U2af2, Rhno1, Foxm1, Zfp507, Uba6, Sbno1, Itpk1, Iqsec3, Cpsf1, Rps17, Prdm4, Mettl9, Kat2a, Gnpnat1, Zfp661, Sap30, Pdia3, Mrps5, Catsper2, Smg5,
Ctnna3, Tmem248, Katnbl1, Hnrnpr, Vps4a, Grtp1, Arcn1, Akap10, Trim59, Pdcd2, Mnd1, Cul5, Llph, Wdr53, Gga2, Fbxo45, Slc30a5, Rfwd3, Chka, Tmem39b, Zfp696, Nadk2, Mknk2, Brpf3, Nek2,
Csnk2a1, Brf1, Npepps, H1f2, Rabif, Mdm4, Hmgn1, Hic2, Stx16, Ppm1a, Pbld2, Hnrnph3, Rae1, Mat2a, Maff, Gtf2b, Fubp1, Dnajb4, Rusc2, Dync1h1, Sar1a, Rfx2, H4c11, Gpbp1, Zbtb11,
Pprc1, Slc72a1, Mff, Rpl32, H2ac19, H2ac18, Eml4, Cdk11b, H4c17, Actb, Smyd5, Rnpc3, Atg16l1, Ubr4, Smarcad1, Mob1a, Arl8b, Ubb, H2bc12, H2ac12, Dgcr8, Alad, Thumpd2, Dennd6b, Zfp335,
Kat8, Fzr1, Exoc6b, Sik3, Rcbtb1, Pafah1b2, Mbd3, Hexa, Ufsp2, Ogfod3, Hexd, Cfap96, Ppat, Paics, Als2, Tbc1d9, Setd1a, Lsm6, Adipor2, Trpm7, Ubap2l, Nedd4, Hnrnpul1, Atic, Ltap1,
Rnf111, Ppp6r3, E2f8, Mrpl12, Tab1, Sptlc2, Kansl2, Ino80, Mtmr7, Mkrn1, Gtf3a, Zfp963, Smarcb1, Otud4, Cct4, Sys1, Setd5, Bcl9, Coq9, Ciapin1, Ankrd12, Txndc16, Tmem245, Hspa5, Hmgcr

Factor: Gtf3c1 (general transcription factor III C 1)
